Organism: Homo sapiens
Source: Enrichr library Transcription Factor PPIs
Set type: proteins that physically interact with the named protein or belong to its complex

Genes (32):
- PTPN6 (protein tyrosine phosphatase non-receptor type 6)
- TRAF6 (TNF receptor associated factor 6)
- COPS5 (COP9 signalosome subunit 5)
- SUMO1 (small ubiquitin like modifier 1)
- COPS2 (COP9 signalosome subunit 2)
- COPS4 (COP9 signalosome subunit 4)
- SIRT3 (sirtuin 3)
- SPI1 (Spi-1 proto-oncogene)
- IRF4 (interferon regulatory factor 4)
- TOP1 (DNA topoisomerase I)
- UBE2I (ubiquitin conjugating enzyme E2 I)
- TRIM21 (tripartite motif containing 21)
- SQSTM1 (sequestosome 1)
- CBL (Cbl proto-oncogene)
- AICDA (activation induced cytidine deaminase)
- ETV6 (ETS variant transcription factor 6)
- CDK4 (cyclin dependent kinase 4)
- PTPN11 (protein tyrosine phosphatase non-receptor type 11)
- NFATC1 (nuclear factor of activated T cells 1)
- NFKB1 (nuclear factor kappa B subunit 1)
- GPS1 (G protein pathway suppressor 1)
- COPS6 (COP9 signalosome subunit 6)
- MID1 (midline 1)
- IRF2 (interferon regulatory factor 2)
- SMURF2 (SMAD specific E3 ubiquitin protein ligase 2)
- IRF6 (interferon regulatory factor 6)
- UBC (ubiquitin C)
- ZBTB17 (zinc finger and BTB domain containing 17)
- IRF1 (interferon regulatory factor 1)
- CREBBP (CREB binding lysine acetyltransferase)
- RELA (RELA proto-oncogene, NF-kB subunit)
- REL (REL proto-oncogene, NF-kB subunit)

Set: IRF8
